GO term: symbiont entry into host cell
Species: Xenopus laevis
Database: Gene Ontology annotations
Description: The process by which a symbiont breaches the plasma membrane or cell envelope and enters the host cell. The process ends when the symbiont or its genome is released into the host cell.
Identifier: GO:0046718
Parent terms: is a symbiont entry into host; part of viral life cycle
Child terms with annotated genes: endocytosis involved in viral entry into host cell (1)
Aspect: biological process
Evidence codes: IEA electronic annotation

Genes annotated directly (3):
- nectin3.L (poliovirus receptor-related 3 L homeolog): acts upstream of or within, IEA
- nectin3.S (poliovirus receptor-related 3 S homeolog): acts upstream of or within, IEA
- nectin4.S (nectin cell adhesion molecule 4 S homeolog): acts upstream of or within, IEA

Further genes annotated to more specific terms (1):
tpcn1.L
